Organism: Schizosaccharomyces pombe
Source: PomBase single-locus phenotype annotations

Genes whose perturbation gives this phenotype (10):
- cnp3 (centromere protein): cnp3-Y607C (amino_acid_mutation, Not assayed or wild type, microscopy) PMID:19758558; cnp3-A552T (amino_acid_mutation, Not assayed or wild type, microscopy) PMID:19758558
- moa1 (meikin): moa1delta (deletion, microscopy) PMID:28497540; moa1delta (deletion, cell growth assay) PMID:16325576
- bub1 (protein kinase Bub1): bub1delta (deletion, microscopy) PMID:26483559; bub1-KD (amino_acid_mutation, Not assayed or wild type, microscopy) PMID:28497540; bub1-KD (amino_acid_mutation, Not assayed or wild type, microscopy) PMID:19965387
- dcc1 (Ctf18 RFC-like complex subunit Dcc1): dcc1- (unknown, Not assayed or wild type, cell growth assay) PMID:16325576
- ctf8 (DNA replication factor C complex subunit Ctf8): ctf8- (unknown, Not assayed or wild type, cell growth assay) PMID:16325576
- sgo1 (shugoshin Sgo1): sgo1delta (deletion, microscopy) PMID:21920317; sgo1delta (deletion, microscopy) PMID:26483559
- rec7 (meiotic recombination protein Rec7): rec7delta (deletion, microscopy) PMID:21920317
- pds5 (sister chromatid cohesion factor Pds5): pds5- (unknown, Not assayed or wild type, cell growth assay) PMID:16325576
- rec8 (meiotic cohesin complex kleisin subunit Rec8): rec8delta (deletion, cell growth assay) PMID:16325576; rec8delta (deletion, microscopy) PMID:10440376; rec8delta (deletion, microscopy) PMID:14532136
- rec12 (DNA topoisomerase type II (DSB-forming) Rec12/Spo11): rec12-Y98F (amino_acid_mutation, Not assayed or wild type, microscopy) PMID:21920317; rec12delta (deletion, microscopy) PMID:21920317

Phenotype: sister kinetochore dissociation in meiotic metaphase I with  equational sister chromatid  segregation in meiosis I
A cellular process phenotype in which sister kinetochores become separated during the first meiotic nuclear division, and sister chromatids subsequently separate to result in equational segregation. Equational sister chromatid separation is caused by  bi-orientated attachment of sister chromatids.
Identifier: FYPO:0005634
Synonyms: abnormal chromosome segregation during meiosis I with premature sister kinetochore separation and equational sister chromatid separation; equational sister chromatid separation during first meiotic nuclear division; equational sister chromatid separation in meiosis I
Parent terms: is a sister kinetochore dissociation in meiotic metaphase I; is a equational sister chromatid separation at meiosis I
